Organism: Xenopus laevis
Source: Gene Ontology annotations
Aspect: molecular function
Evidence codes: IEA electronic annotation; ISS sequence or structural similarity

Genes annotated directly (1):
- ak8.L: enables, IEA; ISS

Genes annotated directly: enables, IEA (13):
ak1.L, ak1.S, ak2.L, ak2.S, ak3.L, ak3.S, ak4.L, ak4.S, ak5.S, ak6.L, ak6.S, ak7.S, cmpk1.L

GO term: AMP kinase activity
Catalysis of the reaction: ATP + AMP = 2 ADP.
Identifier: GO:0004017
Synonyms: adenylate kinase activity
Parent terms: is a nucleoside monophosphate kinase activity
